SLC25A21
Homo sapiens, miEAA, miRTarBase mature

microRNAs (7):
hsa-miR-3148, hsa-miR-335-3p, hsa-miR-3611, hsa-miR-4289, hsa-miR-4666a-3p, hsa-miR-4668-5p, hsa-miR-625-5p
